# TTF1 (transcription termination factor 1)

Organism: Homo sapiens
Source: ChEA3 tissue library, muscle
Content: genes co-expressed with the factor in samples of this tissue

Co-expressed genes (300):
THAP1 NGDN MRPS17 TTC1 TPRKB PSMC2 METTL5 MRM2 C9orf78 ZCRB1 PDCL3 MED7 SNRPD3 ABRAXAS2 CWC27 TFB2M MRPL44 CCDC25 ISY1 ZCCHC10 RPF2 WDR53 LSM3 TRMT10C RWDD1
TATDN1 ZNF830 MRPL21 AK6 CDADC1 PHAX BRCC3 CHCHD1 ENY2 TFB1M LSM5 CWC25 THOC7 UBE2V2 BCAS2 ZNF271P COIL C1D PSMA3 MPHOSPH10 FRG1 SLIRP CRIPT FASTKD3 MRPL57
METTL18 MRPL51 BCCIP MRPS18C THUMPD2 SNRNP27 SFR1 NDUFB6 TMEM242 MRPL13 GTPBP8 ACP1 COA3 CGRRF1 ESF1 PSMC6 IER3IP1 LYRM2 TMEM126A MRPL40 MRPS35 RPS3AP49 HIKESHI MRPL39 COX17
SYF2 SDHAF3 GLRX2 DDX46 MRPL45 ZNG1B GGCT PIN4 TRAPPC2B CIRSR RBIS RP11-592N21.1 IMMP1L SDAD1P1 SCNM1 KGD4 MRPL20 MRPL22 RPL21P11 SEM1 TIMM8B CCDC59 RPLP1P6 MRPL50 MED31
VPS29 LAMTOR5 SNW1 AC090602.2 BRF2 RPL3P1 AMZ2P1 CCDC174 RP11-796G6.1 PTRHD1 MRPL33 LRIF1 AIMP1 GTF2H5 RPL21P111 MRPL47 COX16 RP1-292B18.1 FRG1BP MRPS10 C1orf174 DRG1 KRT10-AS1 CTD-2090I13.3 RPL31P49
TIMM10 RBM34 PTS PSMA2 CCDC28A POLR2F HACL1 LTV1 MCEE PSMD11 TBP DNAJC19 RPL3P7 ATP5F1E RPS3AP25 PUS3 SDHAF2 MTCP1 GPATCH1 RPL15P2 C8orf76 TIMM17A EEF1AKMT1 DPY30 SAP18
RPL36AL RPS3AP5 RPL7P47 PSMA6 CDC26 MICOS10 RP11-36C20.1 FUNDC1 TSN SSBP1 RPF1 FAM133DP RPL12P12 COPS3 VCF2 MRPL1 NDUFAF2 MMADHC ARL14EP LCMT1 POLR3F RPL23AP57 EMC2 AC092798.2 PPID
MRPL18 ELP4 HAT1 RPL31P11 COMMD3 RP11-151F5.2 CTB-63M22.1 RPS3P6 POLE3 PEX3 ANAPC10 RP11-16F15.2 TMEM14B RP11-555K12.1 TRIAP1 OSGEPL1 LAMTOR3 RPP21 SRP19 RPS18P6 LIPT1 AC093698.1 ANAPC11 PSMC1 TSLIG1
NAA20 MRPL48 RPL12P15 DNAJC12 RPS3AP44 AC016712.2 TOMM5 COMMD1 NDUFAF4 AB019441.29 NDUFAF7 NACA2 OSER1 RP11-778D9.4 RWDD3 TMEM60 RPL6P27 RPS18P12 RP1-40G4P.1 RPS3AP47 GRPEL1 RPL12P17 SELENOK GON7 NDUFA12
MIX23 SS18L2 RPL12P10 SIRAL1 MAD2L1BP RP11-133K1.1 LACTB2 EIF3H RPL19P21 RP11-267J23.1 RP4-706A16.3 RP11-452N17.1 AC111155.1 MTIF3 TMSB4XP4 AC092155.1 GTF2F2 FTLP2 RPL17P41 MTRES1 GPATCH4 RIOK1 RP11-234A1.1 RNF7 RPL12P1
RPL12P8 AC016739.2 PSTK COX14 MRPS36P1 RPL21P4 FAM133B ING3 UTP23 RP11-458F8.3 NOL7 STX8 THYN1 BPGM NSL1 PSMC1P5 SUMO1 ASF1A RP1-102E24.1 RPL34P27 RPS27AP3 RPL3P4 ALKBH1 RP11-134E15.2 PLGRKT
RP11-30K9.1 RPL3P3 PCGF1 NTAQ1 AC004453.8 RPS15AP12 AC006386.1 AC012005.1 CWC22 XPA AC093142.2 MRPS23 RPL12P32 FAM204A RPL35 RP11-665C16.9 TMA7 CTD-2287O16.1 RIDA BNIP1 RP11-305M3.2 RP11-112J1.1 ROMO1 C19orf53 NACA3P
